Organism: Rattus norvegicus
Source: Rat Genome Database disease ontology annotations
Evidence codes: ISO sequence orthology

Genes annotated directly (1):
- Vps33a (VPS33A core subunit of CORVET and HOPS complexes): ISO from OMIM; ISO from ClinVar PMID:25741868

Disease: Mucopolysaccharidosis-Plus Syndrome
An autosomal recessive inborn error of metabolism resulting in a multisystem disorder with features of the mucopolysaccharidosis lysosomal storage diseases. Patients present in infancy or early childhood with respiratory difficulties, cardiac problems, anemia, dysostosis multiplex, renal involvement, coarse facies, and delayed psychomotor development. (OMIM)
Identifier: DOID:9006933
Synonyms: MPSPS; VPS33A-RELATED CONDITION
Parent terms: is a mucopolysaccharidosis; is a syndrome; is a Multiple Abnormalities
